# primary ovarian insufficiency 14

Organism: Xenopus laevis
Source: Alliance of Genome Resources disease annotations
Evidence codes: IEA electronic annotation

A primary ovarian insufficiency that has material basis in homozygous mutation in the GDF9 gene on chromosome 5q31.

Associated genes (2):
- gdf9.L (growth differentiation factor 9 L homeolog): implicated via orthology, IEA based on GDF9 (Hsa)
- gdf9.S (growth differentiation factor 9 S homeolog): implicated via orthology, IEA based on GDF9 (Hsa)

Identifier: DOID:0080871
Synonyms: POF14; premature ovarian failure 14
Parent terms: is a autosomal recessive disease; is a primary ovarian insufficiency
